# negative regulation of defense response to bacterium

Organism: Drosophila melanogaster
Source: Gene Ontology annotations
Aspect: biological process
Evidence codes: IMP mutant phenotype

Any process that stops, prevents or reduces the frequency, rate or extent of defense response to bacterium.

Genes annotated directly (1):
- Pli (Pellino): involved in, IMP PMID:24632597

Further genes annotated to more specific terms (47):
- asRNA:CR11538 (antisense RNA:CR11538)
- bam (bag of marbles)
- casp (caspar)
- CG17985 (uncharacterized protein)
- Charon (charon)
- Cul1 (Cullin 1)
- CYLD (Cylindromatosis)
- dlg1 (discs large 1)
- dnr1 (defense repressor 1)
- Drice (Death related ICE-like caspase)
- Eip75B (Ecdysone-induced protein 75B)
- flfl (falafel)
- His2Av (Histone H2A variant)
- lwr (lesswright)
- mir-275 (mir-275 stem loop)
- mir-277 (mir-277 stem loop)
- mir-310 (mir-310 stem loop)
- mir-311 (mir-311 stem loop)
- mir-312 (mir-312 stem loop)
- mir-313 (mir-313 stem loop)
- mir-317 (mir-317 stem loop)
- mir-34 (mir-34 stem loop)
- mir-981 (mir-981 stem loop)
- mir-9a (mir-9a stem loop)
- Myc (Myc)
- nub (nubbin)
- otu (ovarian tumor)
- PGRP-LB (Peptidoglycan recognition protein LB)
- PGRP-LF (Peptidoglycan recognition protein LF)
- PGRP-SC1a (Peptidoglycan recognition protein SC1a)
- PGRP-SC1b (Peptidoglycan recognition protein SC1b)
- PGRP-SC2 (Peptidoglycan recognition protein SC2)
- pirk (poor Imd response upon knock-in)
- Pp4-19C (Protein phosphatase 19C)
- PPP4R2r (Protein phosphatase 4 regulatory subunit 2-related protein)
- puc (puckered)
- puf (puffyeye)
- scny (scrawny)
- SH3PX1 (SH3 and PX domain containing 1)
- SkpA (SKP1-related A)
- Slmap (Sarcolemma associated protein)
- slmb (supernumerary limbs)
- Su(var)2-10 (Suppressor of variegation 2-10)
- TM9SF2 (Transmembrane 9 superfamily protein member 2)
- TM9SF4 (Transmembrane 9 superfamily protein member 4)
- trbd (trabid)
- Usp2 (Ubiquitin specific protease 2)

Identifier: GO:1900425
Synonyms: down regulation of defence response to bacteria; down regulation of defence response to bacterium; down regulation of defense response to bacteria; down regulation of defense response to bacterium; down-regulation of defence response to bacteria; down-regulation of defence response to bacterium
Parent terms: is a negative regulation of response to biotic stimulus; is a negative regulation of defense response; is a negative regulation of response to external stimulus; is a regulation of defense response to bacterium
Regulates: negatively regulates defense response to bacterium
Child terms with annotated genes: negative regulation of antibacterial peptide production (9); negative regulation of peptidoglycan recognition protein signaling pathway (46)
